# PMC4252877 F4

Organism: Homo sapiens
Source: Enrichr library PFOCR Pathways 2023
Set type: genes read from a pathway figure of a published paper
Resource: https://pfocr.wikipathways.org/

Genes (15):
AGPS, NDUFV3, EMID1, PODXL, IGF2, AREG, NTRK2, CD200, MEOX1, KRT18, SGSM3, STK39, PLAC8, HBD, FOXA1

Study: PMC4252877
